# U343

Organism: Homo sapiens
Source: Harmonizome dataset Achilles Cell Line Gene Essentiality Profiles
Set type: cell line
Association: gene-cell line associations by sensitivity of cell line to gene knockdown
Measurement: relative cell proliferation

Human glioma cell line. (BRENDA Tissue and Enzyme Source Ontology, BTO_0003218)

Increased fitness (370):
RUVBL2, PSMD2, QTRT2, TAF3, SRSF1, RICTOR, CACNA2D2, RTF1, HYOU1, PHB2, TOMM40, TCERG1L, LSM3, ARHGAP35, ISY1, LIMS1, PABPC1, AGAP2, SACS, PRPF19, UBE2D1, TCEA3, TACC3, FREM1, SENP8,
MDH1B, CASP6, RPS25, NUP93, KARS1, BRCA1, LTBP4, RBM10, RPA3, SNRPC, SFPQ, HSPA14, SF3B4, RPS14, RNF167, APOA2, ELOB, SEPTIN3, PSMC6, PSMD3, ZNF805, SNAPC4, GPR83, UBB, PSMC1,
SNRPG, IARS2, ZNF382, ARIH1, POM121, SULT1C4, MRPL38, TMEM94, AKAP10, CTSG, SIRT7, CST11, ICAM5, COMT, ZNF320, MCM5, PRPF6, PRDM10, MYBBP1A, HDAC8, ARCN1, POP5, ALS2CL, FAF2, UIMC1,
FAM131B, U2AF2, VANGL1, EOMES, RBMX, NUP153, AK3, WWTR1, SLC17A4, DHTKD1, BUB1B, NR1H2, RPS17, SAE1, MAST2, EZH2, SHC4, NUP205, ACR, ARRB1, GJA5, ABCC11, IDS, KRT13, NDUFB10,
FRK, ANPEP, GGPS1, CCT5, KIR3DL2, POLR2E, DKC1, GRIN3A, BCAP29, TMEFF2, ARHGEF4, SF3A1, THRA, EFNA2, RPS9, NRAS, KCNN2, ZFHX3, DDR2, GJC1, MORC1, DRAP1, ITPK1, RNF113A, PGP,
PPT2, OR1B1, ASNS, GGT1, POLA1, TAF10, SLC12A6, PECAM1, SUPT6H, ZNF207, PDE7A, NAA10, GAP43, HNRNPC, RING1, RPL23AP64, NSD2, TAF8, ISY1-RAB43, NDUFAF1, LILRP2, TAF2, FMNL1, RPS8, RFX2,
CSF2, TIMM8A, GPR132, DHX16, TM7SF2, NOTCH2, PSMB2, RBM17, CLCA3P, C17orf75, SNRPA1, PPP2R2A, EFTUD2, CYP1A2, ZNF781, RYBP, TAS2R14, TFAP2E, CCL21, ZC3H18, FBP2, L3MBTL4, SLC25A15, CSF2RA, UBR5,
SIN3A, SRSF8, TRPM6, TMLHE, HLA-DRB3, CSF3R, NUCKS1, STK3, PTDSS1, CBLL1, SLC6A16, METAP2, TAS2R50, PNPLA5, HNF1B, EXO1, GBA1, ARHGAP20, HS3ST5, C19orf48P, UBE2J2, WNT7B, ADAM23, ELF1, SP3,
SMPDL3B, LRP6, PAQR6, U2AF1, IL17RE, NECAB2, HNRNPH1, RPS18, ZNF563, ABCC3, LRPPRC, FOXP2, RPS4X, SMC2, NDST1, SOD1, PDF, HOXB6, SNRPD1, PACSIN1, GPX6, RPS27A, KIF1C, KLF10, KAT2A,
ACAT2, PRKDC, NCBP2, CENPN, SMU1, PSMD1, MTCH2, VARS1, H2AC17, CBFA2T3, SRRT, CAMK1, MAX, NIT1, SEC13, KCNN1, AKR7A2, CISH, MASTL, CDC40, DNM1L, CHRNB1, SLC35H1, PSMA8, PUF60,
GREB1, ZNF248, CCR1, SLC34A2, SRRM2, DIDO1, LMO7, GNE, SLU7, DHX30, CDK10, PRPF3, NAPEPLD, KRTAP5-2, CCL7, PPIE, EEF1D, LTBR, GADD45G, ZC3HAV1, CELA1, UVRAG, EIF6, BMAL1, MT1F,
CCNE2, GEN1, IFNA17, PLPPR3, U2AF1L4, LONP1, ZNF433, NMBR, KRT23, RBBP4, CPSF1, SSB, PPP4C, ESM1, RAB40B, ADSS2, TSG101, EIF2B1, EIF5B, ECH1, MED14, RGN, PTGR3, PSMD7, ALYREF,
TMPO, HPGDS, KCNE2, PVR, NUMA1, KCNT2, UGGT1, ADGRF5, NUP214, DDX51, VPS11, ACTB, CDAN1, DNAJA3, FBXO15, UBE2E3, CIC, SLC2A5, ACAD9, IK, ATOH7, SRSF2, INHBC, POLR2I, PPID,
FPR3, SLC7A10, AHCYL1, ZNF688, RBMXL1, GTF3C4, SPIB, RBBP6, NPR2, POLD1, MYO3B, HUNK, PHKG2, APOM, CAND1, ZNF48, SF3A2, POLE, RFC4, DPEP2, DCP1A, CNGB1, BRD4, CENPF, FXYD7,
AAK1, KCNJ9, NMRAL1, TGIF2, LIMD1, EIF3F, GGT3P, TRIR, S100A6, HLA-DRB1, PTAFR, TRIP13, TFAP2C, SLC39A5, CSNK2B, PPP1R16B, GK5, CPSF3, VPS37A, RNMT

Decreased fitness (281):
CD46, CXCL10, PLAAT1, GPA33, KCNJ8, ENAM, IPMK, UTRN, SERPINB8, MS4A6A, SNTB2, ZNF37A, B4GALT2, TRIB3, PAPOLG, SAR1B, CRELD2, PLCB2, NLGN4X, IFT54, ATP6V1B1, STRADA, CNGA2, EMX2, UGT1A3,
CCNB1, MAP6, TSLP, APLP1, PLA2R1, ANK3, POLA2, ZNF793, GVINP1, TRIM68, ABCB1, ROCK1, ENPP3, GDPD5, CHN1, NAV3, FBLN1, PRKCSH, EDA, POU1F1, GRK4, PRDM5, GAD2, EID2, CLPB,
ZNF324, DPP8, EDAR, ANTXR1, INA, C11orf24, ZBTB26, CLK1, HCRTR2, SCN1A, PRCC, UHRF2, STYX, PDIA6, MMP27, HASPIN, MAN1A1, GCM1, DCLRE1B, EFEMP2, PPFIA2, GJA1, BMP2K, RGR, PIP5KL1,
NDUFB4, CYP3A43, IFIT3, ARSF, KIF1B, THNSL1, HDAC10, LPA, TRIP6, PDP1, RND3, SCUBE3, NAAA, ABCA5, EPS15, UGT1A4, ZNF91, ELMO3, SLC30A7, ST8SIA2, PLSCR2, KLK15, SRSF4, LILRA3, ORM2,
CHRNA4, PDCD1, ADRB2, KIF16B, TAS2R5, UGT1A5, RAB11FIP3, ARFGAP3, NME5, ZNF124, ZNF681, OR10A5, CNTF, SLC16A7, ARID4A, RRAGC, NEUROD4, PRODH, ATIC, PLCB4, ATRX, DRC8, SLC25A33, SYNRG, OR3A2,
AGBL2, HTR2B, LILRA2, ZNF25, EFHB, PROC, CD109, IRGC, ADCY3, LOC650157, FZD3, MYL7, HLA-DPA1, PNLIP, TFB1M, SFXN2, IFNA6, INPP5A, PLAG1, NUDT9, BAG2, RUNDC3A, NODAL, CYP8B1, MCTS1,
PDCL3, PGRMC2, GUCY2C, TWF1, PLXNB2, RIPK1, STK35, RGL4, ACOT12, HSD17B1, CNGA1, ARHGAP17, ARID3A, CST4, GPX3, CD47, THRB, AATF, MTHFD1L, APAF1, SOX10, CYP2B6, DNAI1, RNF168, SPATS2L,
OLFM1, ZIM2, SLC16A4, MDM4, TRAF1, KYNU, PRB4, COX6A1, SIRT5, KCNH8, PARP6, IFNA2, UBAP2, GJA9-MYCBP, TRIM31, ASAH2, OSR1, GRIN1, ZNF79, ABHD13, ZFP91-CNTF, MYO3A, MAST4, NSD3, CXCR3,
PRDM11, G2E3, HEMK1, HOXB4, TRPM4, LSM1, WDSUB1, SLC39A12, TXNDC17, TRIP11, HNRNPA3, LAMB3, ADRM1, ADGRE5, SLC22A7, SOS2, ULK2, ZBTB24, HMSD, SLC39A10, FOXI1, RNF13, TRIM27, CCNB1IP1, PSMD5,
ABO, SERPINB12, F2, MIB2, ARID1B, CERS5, TUSC2, STON1, FPGT, PDS5B, HYAL1, FAT4, BMP15, TAS2R42, DPM1, BCLAF3, PDE6C, TESMIN, FFAR2, KCNV1, PLA2G6, OR2T5, WDR11, ZNF138, RNH1,
ZNF521, INSRR, MAN1A2, ZNFX1, CLNK, FOSB, ESCO1, ALKBH7, GCLC, CHEK2, DCLRE1C, CXCR1, SEC24C, ATXN10, TMEM126B, PSEN1, CD58, AMD1, LIPH, SLC14A2, RAB5B, SULT1A1, ZNF728, F9, ZNF775,
CPNE3, RBM5, LOC652119, WWOX, CNGA3, ZNF780B
